LINC02368
Homo sapiens, Enrichr library lncHUB lncRNA Co-Expression

Set type: genes whose expression correlates most with the named gene across public RNA-seq samples
Resource: https://amp.pharm.mssm.edu/lnchub/

Genes (100):
- ALX3 (ALX homeobox 3)
- AMHR2 (anti-Mullerian hormone receptor type 2)
- ANKDD1A (ankyrin repeat and death domain containing 1A)
- ARHGAP28 (Rho GTPase activating protein 28)
- AS3MT (arsenite methyltransferase)
- ASH2L (ASH2 like, histone lysine methyltransferase complex subunit)
- ATXN7L2 (ataxin 7 like 2)
- BORCS7-ASMT (BORCS7-ASMT readthrough (NMD candidate))
- CCBE1 (collagen and calcium binding EGF domains 1)
- CCDC192 (coiled-coil domain containing 192)
- CLEC4M (C-type lectin domain family 4 member M)
- COL24A1 (collagen type XXIV alpha 1 chain)
- CYP11A1 (cytochrome P450 family 11 subfamily A member 1)
- CYP11B1 (cytochrome P450 family 11 subfamily B member 1)
- CYP17A1 (cytochrome P450 family 17 subfamily A member 1)
- CYP21A2 (cytochrome P450 family 21 subfamily A member 2)
- DAND5 (DAN domain BMP antagonist family member 5)
- DLX1 (distal-less homeobox 1)
- DLX2 (distal-less homeobox 2)
- DUSP21 (dual specificity phosphatase 21)
- EDN3 (endothelin 3)
- FAM43B (family with sequence similarity 43 member B)
- FDXR (ferredoxin reductase)
- FLYWCH2 (FLYWCH family member 2)
- FOXF2 (forkhead box F2)
- GNRHR (gonadotropin releasing hormone receptor)
- GPX7 (glutathione peroxidase 7)
- GRAMD1B (GRAM domain containing 1B)
- GSTA3 (glutathione S-transferase alpha 3)
- HCRTR2 (hypocretin receptor 2)
- HLX (H2.0 like homeobox)
- HNRNPH2 (heterogeneous nuclear ribonucleoprotein H2)
- IGDCC3 (immunoglobulin superfamily DCC subclass member 3)
- ING2 (inhibitor of growth family member 2)
- INHA (inhibin subunit alpha)
- ITPRIPL1 (ITPRIP like 1)
- LDHAL6A (lactate dehydrogenase A like 6A)
- LHX8 (LIM homeobox 8)
- LILRB5 (leukocyte immunoglobulin like receptor B5)
- LONP1 (lon peptidase 1, mitochondrial)
- LRRC17 (leucine rich repeat containing 17)
- MAMSTR (MEF2 activating motif and SAP domain containing transcriptional regulator)
- MAP3K15 (mitogen-activated protein kinase kinase kinase 15)
- MEOX2 (mesenchyme homeobox 2)
- MEST (mesoderm specific transcript)
- MGARP (mitochondria localized glutamic acid rich protein)
- MRPL30 (mitochondrial ribosomal protein L30)
- MTRNR2L5 (MT-RNR2 like 5 (pseudogene))
- MYBPC3 (myosin binding protein C3)
- NPTX2 (neuronal pentraxin 2)
- NR0B1 (nuclear receptor subfamily 0 group B member 1)
- NR5A1 (nuclear receptor subfamily 5 group A member 1)
- ODAD2 (outer dynein arm docking complex subunit 2)
- OR10G3 (olfactory receptor family 10 subfamily G member 3)
- OR1G1 (olfactory receptor family 1 subfamily G member 1)
- OR1K1 (olfactory receptor family 1 subfamily K member 1)
- OR2B11 (olfactory receptor family 2 subfamily B member 11)
- OR2F2 (olfactory receptor family 2 subfamily F member 2)
- OR2T27 (olfactory receptor family 2 subfamily T member 27)
- OR2T3 (olfactory receptor family 2 subfamily T member 3)
- OR2T34 (olfactory receptor family 2 subfamily T member 34)
- OR2T7 (olfactory receptor family 2 subfamily T member 7 (gene/pseudogene))
- OR2Z1 (olfactory receptor family 2 subfamily Z member 1)
- OR3A2 (olfactory receptor family 3 subfamily A member 2)
- OR4D11 (olfactory receptor family 4 subfamily D member 11)
- OR52A1 (olfactory receptor family 52 subfamily A member 1)
- OR52B2 (olfactory receptor family 52 subfamily B member 2)
- OR5C1 (olfactory receptor family 5 subfamily C member 1)
- OR6Y1 (olfactory receptor family 6 subfamily Y member 1)
- OR9Q1 (olfactory receptor family 9 subfamily Q member 1)
- OTX2 (orthodenticle homeobox 2)
- PCOLCE (procollagen C-endopeptidase enhancer)
- POFUT2 (protein O-fucosyltransferase 2)
- PORCN (porcupine O-acyltransferase)
- PPEF1 (protein phosphatase with EF-hand domain 1)
- PRKACA (protein kinase cAMP-activated catalytic subunit alpha)
- PRTG (protogenin)
- R3HDM1 (R3H domain containing 1)
- RASL11B (RAS like family 11 member B)
- RNASE11 (ribonuclease A family member 11 (inactive))
- RNLS (renalase, FAD dependent amine oxidase)
- RPL31 (ribosomal protein L31)
- SCML2 (Scm polycomb group protein like 2)
- SCX (scleraxis bHLH transcription factor)
- SIGLEC11 (sialic acid binding Ig like lectin 11)
- SIMC1 (SUMO interacting motifs containing 1)
- SLC8B1 (solute carrier family 8 member B1)
- SP9 (Sp9 transcription factor)
- SRRM3 (serine/arginine repetitive matrix 3)
- STAR (steroidogenic acute regulatory protein)
- STIM2 (stromal interaction molecule 2)
- STRIP1 (striatin interacting protein 1)
- TMEM266 (transmembrane protein 266)
- TMPO (thymopoietin)
- TRIL (TLR4 interactor with leucine rich repeats)
- TRO (trophinin)
- TXNRD1 (thioredoxin reductase 1)
- ZCCHC3 (zinc finger CCHC-type containing 3)
- ZDHHC19 (zDHHC palmitoyltransferase 19)
- ZNF275 (zinc finger protein 275)
